HES6 (hes family bHLH transcription factor 6)
Homo sapiens, ChEA3, ARCHS4 co-expression library

Content: the 300 genes whose expression follows the factor's most closely across public RNA-seq samples

Co-expressed genes (300):
BHLHE22 CDKN1C GADD45G HES5 VAX2 NEUROG1 KRT18P49 LHX5 MRPS10P1 BTBD17 INSM1 FEZF2 WDR70 NHLH1 CBFA2T2 DYNLT4 CKB ELAVL3 RCOR2 PHF21B TSPAN11 DPYSL4 FZD3 RPS15AP38 BOLA3P1
CKBP1 KCNN1 RPS27P25 GTF2IP14 GPR107 NOXO1 DLGAP4 MAP6 DLL3 KLHDC8A PTH1R FAM90A2P EFS SORCS2 PLAAT1 CHD7 GPC2 CHRNB4 CHRNA3 HUNK PCBP4 CCNO MEX3A RPL17P25 SOX1
RPL17P1 LHX2 TMEM200C SHD NPIPA3 DLL1 ADAMTS7 SOX21 RPL7P55 EYA2 TRPV4 RING1 MARCKSL1 RND2 MAGI1 CACNG7 MTND4LP10 LSS CNIH2 H3P6 BOC TFDP2 ILDR2 ADGRG1 NEUROG3
SOX2 RPL17P20 WSCD1 SSBP3 RPL7AP73 RPL17P11 PAX3 IGFBP2 RPL17P44 POU3F3 DISP3 ZNF48 SLC16A2 RPL17P26 RPS27P22 DDR1 BCAN RPS15AP11 RPL13AP GTF2IP1 NTF3 RPS15AP18 SMOC1 RPL13P6 RPL17P37
NINL RPL17 SOX3 RPS27P14 PABPC1P5 ST8SIA2 BRSK2 DACH1 DMRTA1 HNRNPA1P40 FAM111B ANKRD13B DBI FXYD6 EOMES CENPV ANKRD20A1 GMNC ATP5MC2 BCL7A REEP2 RPSAP62 RPL7AP71 SRI LRRN1
RHBDL3 ZNF219 SIX5 LHX3 AUTS2 RFX4 KCNE5 UNCX PTOV1 TUBA1A DCLK2 LMO1 DLK1 JAM2 B4GALT7 PRDM12 RSU1P2 ISLR2 METRN RPS16P9 TAGLN3 RPL13 KCNH6 CCDC177 FOXN4
RPSAP20 SMG9 EBF2 SEMA5B RPL13P POU3F2 CNTFR CELF3 MED18 IGFBPL1 ARK2C RPL34P17 RPS27P20 FBXL7 KCTD15 GJD2 KIF19 KIRREL2 NPIPB4 GAL3ST4 OR7E154P FAM90A26 GPR173 RPL13A RPS18P12
DRAXIN ANO8 RGMA KIAA1755 FAM181B TXNP2 TTC3 INSM2 IFT27 RPL37P15 H3-3A NOVA1 RPL21P4 RPS4XP20 SRGAP3 KIAA1549 TTYH1 MTATP6P15 ZSCAN18 RPL17P41 RPL31P56 RPL36AP43 DDAH2 APC2 RACK1
HMGB1P27 NME4 RPL37P6 RPL36AP39 RPS15AP24 RPL13AP3 DPYSL5 POU4F3 RPL7AP30 RPL31P35 CADM4 LEMD1 DNALI1 CRMP1 NELFB RPS27P15 NKAIN4 RTL8C CCER2 QSOX2 BCRP3 LLGL1 DTX3 MT3 DMRTA2
RPL22P19 RPL7P19 GDF1 NFATC4 SPSB4 RPL23AP6 RPL37P4 NOTCH1 PI4KAP2 RPL7AP10 NEUROD4 RPL11P5 REPIN1 TUBB2B SNRPB2 CRB2 MAGEF1 RPL7P9 PSD2 CTXN1 FBRSL1 CHCHD6 SYT11 RCN2 CIBAR1
HES4 RPSAP47 APBA2 ABAT TOX3 SOX8 CXXC5 CTNND2 TPSG1 TSPAN18 PRDX2 MYT1 EEF1GP4 H3P41 DCC RPS27P27 KLHDC8B HSPA4 RPL7P27 PTF1A AFDN RPL35P3 RPL31P3 ASCL1 RPL27AP5
MTCO1P29 ENKD1 RPL12P18 MATCAP1 RARRES2 NEUROD1 FEZ1 GPM6A RPL17P51 SMARCB1 SLC22A17 RGS16 PDCD7 PTMAP2 FARSBP1 TCF12 JPT1 PPDPF RPS15A LRRC27 SLC6A8 NAT14 SBK1 FOXG1 LRRC4B
